unsaturated fatty acid metabolic process
Homo sapiens, Harmonizome dataset GO Biological Process Annotations 2025

The chemical reactions and pathways involving an unsaturated fatty acid, any fatty acid containing one or more double bonds between carbon atoms. (Gene Ontology, GO_0033559)

Link: http://amigo.geneontology.org/amigo/term/GO:0033559
Set type: biological process
Association: gene-biological process associations from curated gene annotations
Measurement: association by literature curation

Genes (54):
- ABCD1 (ATP binding cassette subfamily D member 1)
- ABHD12 (abhydrolase domain containing 12, lysophospholipase)
- ABHD6 (abhydrolase domain containing 6, acylglycerol lipase)
- ACAA1 (acetyl-CoA acyltransferase 1)
- ACOT8 (acyl-CoA thioesterase 8)
- ALOX12 (arachidonate 12-lipoxygenase, 12S type)
- ALOX12B (arachidonate 12-lipoxygenase, 12R type)
- ALOX15 (arachidonate 15-lipoxygenase)
- ALOX15B (arachidonate 15-lipoxygenase type B)
- ALOX5 (arachidonate 5-lipoxygenase)
- ALOXE3 (arachidonate epidermal lipoxygenase 3)
- AWAT1 (acyl-CoA wax alcohol acyltransferase 1)
- CYP1B1 (cytochrome P450 family 1 subfamily B member 1)
- CYP2D7 (cytochrome P450 family 2 subfamily D member 7 (gene/pseudogene))
- CYP2J2 (cytochrome P450 family 2 subfamily J member 2)
- CYP4A11 (cytochrome P450 family 4 subfamily A member 11)
- CYP4A22 (cytochrome P450 family 4 subfamily A member 22)
- CYP4F11 (cytochrome P450 family 4 subfamily F member 11)
- CYP4F12 (cytochrome P450 family 4 subfamily F member 12)
- CYP4F2 (cytochrome P450 family 4 subfamily F member 2)
- CYP4F3 (cytochrome P450 family 4 subfamily F member 3)
- CYP4F8 (cytochrome P450 family 4 subfamily F member 8)
- CYP4Z1 (cytochrome P450 family 4 subfamily Z member 1)
- DAGLA (diacylglycerol lipase alpha)
- DAGLB (diacylglycerol lipase beta)
- DECR2 (2,4-dienoyl-CoA reductase 2)
- DEGS1 (delta 4-desaturase, sphingolipid 1)
- DOK7 (docking protein 7)
- ELOVL1 (ELOVL fatty acid elongase 1)
- ELOVL2 (ELOVL fatty acid elongase 2)
- ELOVL3 (ELOVL fatty acid elongase 3)
- ELOVL5 (ELOVL fatty acid elongase 5)
- EPHX1 (epoxide hydrolase 1)
- FA2H (fatty acid 2-hydroxylase)
- FAAH2 (fatty acid amide hydrolase 2)
- FADS2 (fatty acid desaturase 2)
- GPX1 (glutathione peroxidase 1)
- GPX4 (glutathione peroxidase 4)
- GSTA1 (glutathione S-transferase alpha 1)
- GSTM2 (glutathione S-transferase mu 2)
- GSTP1 (glutathione S-transferase pi 1)
- LOC107987479 (cytochrome P450 2D6)
- MGLL (monoglyceride lipase)
- MGST3 (microsomal glutathione S-transferase 3)
- MUSK (muscle associated receptor tyrosine kinase)
- PLA2G10 (phospholipase A2 group X)
- PLA2G4A (phospholipase A2 group IVA)
- PLA2G4B (phospholipase A2 group IVB)
- PLA2G4C (phospholipase A2 group IVC)
- PNPLA8 (patatin like domain 8, phospholipase A2)
- PTGR1 (prostaglandin reductase 1)
- SCD (stearoyl-CoA desaturase)
- SCD5 (stearoyl-CoA desaturase 5)
- SYCP2 (synaptonemal complex protein 2)
